Compound: TROLEANDOMYCIN
Species: Homo sapiens
Database: DSigDB
Evidence: approved drug, ChEMBL activity

Targets (3):
- CYP2C9 (cytochrome P450 family 2 subfamily C member 9)
- CYP2D6 (cytochrome P450 family 2 subfamily D member 6 (gene/pseudogene))
- CYP1A2 (cytochrome P450 family 1 subfamily A member 2)
